Organism: Homo sapiens
Source: Harmonizome dataset DGIdb Drug Targets 2026
Set type: drug
Association: protein-drug associations by data aggregation and curation
Measurement: association by data aggregation

Genes (7):
ERG, DRD5, DRD3, DRD4, DRD1, DRD2, KCNH2

Set: PERGOLIDE MESYLATE
Link: https://dgidb.org/results?searchType=drug&searchTerms=PERGOLIDE MESYLATE
